Set: MYD88 JAK HBL1
Species: Homo sapiens
Database: SignatureDB (Staudt laboratory)

Genes (51):
ABTB2, APOL6, ARFGAP1, ASS1, ATF3, BATF, BATF3, BCL3, DEPP1, TMEM266, ERCC6L2, CCDC86, CD22, ELF3, FCRL4, GADD45B, GAS6, GRAMD1B, GRB10, ERVV-1, HLF, HMBS, ICAM1, IL10, IL2RB, KCNN4, KLHDC4, KLHDC7B, LAT2, LRRC32, MCM7, MGC13053, NAMPT, NR1D2, OSM, PDAP1, PNMA6A, PRR7, RGS16, RPL7L1, SCLY, SGK1, SLC12A8, SNRPB, SOCS3, TCOF1, TNFAIP2, TRPM6, TYMP, VMP1, ZNF788P
